GO term: ribonuclease T2 activity
Species: Candida tropicalis MYA-3404
Database: Gene Ontology annotations
Description: Catalysis of the reaction: a ribonucleotidyl-ribonucleotide-RNA + H2O = a 3'-end 3'-phospho-ribonucleotide-RNA + a 5'-end dephospho-ribonucleoside-RNA + H+. This reaction is a two-stage endonucleolytic cleavage to nucleoside 3'-phosphates and 3'-phosphooligonucleotides with 2',3'-cyclic phosphate intermediates.
Identifier: GO:0033897
Synonyms: acid ribonuclease activity; acid RNase activity; base-non-specific ribonuclease activity; Escherichia coli ribonuclease I' ribonuclease PP2 activity; non-base specific ribonuclease activity; nonbase-specific RNase activity
Parent terms: is a RNA endonuclease activity; is a phosphorus-oxygen lyase activity
Aspect: molecular function
Evidence codes: IEA electronic annotation

Genes annotated directly (3):
- RNY11 (ribonuclease): enables, IEA
- RBT7 (Rbt7p): enables, IEA
- CTRG_06050 (uncharacterized protein): enables, IEA
